ZNF335 (zinc finger protein 335)
Homo sapiens, ChEA3 tissue library, liver

Content: genes co-expressed with the factor in samples of this tissue

Co-expressed genes (300):
CXXC1, GAK, CAPN10, DENND4B, AP5Z1, GMEB2, DHX34, PTPN23, LZTR1, BICRA, DCAF15, RTEL1, CACTIN, MUS81, DGKZ, MAU2, UCKL1, TUBGCP6, E4F1, HDAC10, GGA3, LEMD2, CTDP1, CPSF1, CHTF18,
PPP6R1, CSNK1D, SCRIB, ZBTB17, CAPN15, MED24, XAB2, ABCC10, TYK2, FBRSL1, GGA1, PPP1R12C, RBM10, INPP5E, SLC26A11, AKAP8, DGKQ, CLASRP, SLC12A9, KMT5C, FBXL6, ARHGAP33, LRCH4, INTS11, TOP3B,
VPS16, MBD1, USP19, CC2D1A, CNOT3, PPIL2, RNPEPL1, TRMT2A, NBEAL2, BRF1, RHOT2, PTOV1, RTEL1-TNFRSF6B, DOT1L, PACS2, SBF1, CCDC9, SF3A2, ZNF76, ABHD16B, MED15, CIC, ABHD17A, PRKD2, TRIM11,
RFX1, AKAP17A, ATP13A1, ATXN2L, TMEM94, KLHL17, ATG4B, FBRS, ZNF707, SUPT5H, ARHGEF1, MAPK8IP3, TJAP1, XRCC3, ZNF865, STK11IP, CLK2, RNF31, UNK, PKN1, MED25, MIB2, ZNF783, TSNARE1, PHRF1,
APBA3, SH3BP5L, STRN4, TBC1D10B, RPAP1, MEN1, GPS1, GIGYF1, CC2D1B, NECAB3, AXIN1, NPEPL1, DAZAP1, BAG6, TRABD, PGS1, REXO1, USP20, U2AF2, FBF1, ACAP3, GRK2, ANO8, ESS2, CEP131,
DNM2, SGSM3, TMEM259, RNF44, SMG5, LMF2, FOXP4, MAP3K10, AMDHD2, AKAP8L, ASB16, DDX51, CCDC97, NDOR1, ARHGAP4, SRRT, PCED1A, C19orf47, CLCN7, TSC2, SART1, MAP3K11, ZNF628, NCAPH2, HSF1,
SCAF1, RP11-514P8.6, WDR6, ZNF384, CABIN1, TIGD5, GLI4, PCNX3, NISCH, CSNK1G2, POLRMT, CTBP1, RP11-958N24.1, TECPR1, TAF1C, PI4KAP2, EHMT2, SMPD4, CORO7, ATAD3B, DVL3, ZNF517, ABCA7, BAP1, ZNF219,
EDC4, TAOK2, CHKB-CPT1B, TEPSIN, DHX38, PRMT2IP, RGL4, ZNF142, PNPLA6, ZNF646, ZNF276, ZNF213, PKD1P6, NCOA5, SBNO2, ZDHHC8, ZNF282, SLC26A6, MUTYH, CRTC2, BOP1, GRIPAP1, PRKRIP1, ZNF687, SAMD10,
CARD9, TNRC18, POLD1, RP11-1212A22.1, TMEM201, EGLN2, NPLOC4, PLOD3, MYO9B, TELO2, ALDH16A1, YJU2B, RABEP2, TRIM28, DUS3L, PIGG, MIER2, PPP2R3B, PIDD1, FAM50A, KIFC2, MAEA, EME2, MAP2K2, ARFRP1,
MOGS, ZNF598, WIZ, TBKBP1, PI4KA, PIAS4, ELL, OTUD5, PLA2G6, SSBP4, IDUA, ZNF316, SETD1A, SKIC2, ZNF764, CTB-50L17.10, FAAP100, RNF215, TAFAZZIN, SIN3B, HGS, AP1G2, PKD1P1, PUF60, ZMIZ2,
MED26, TBL3, FUS, FASTK, TAF4, TRMT1, FKBP8, NFRKB, PRPF40B, MROH1, ARAP1, AP3D1, ERF, UNKL, PLXNA3, ASLP1, DDX41, DHX30, PPP1R37, ZNF777, RANBP3, FAM222A, ENTPD6, AP000347.2, PRR14,
TRAPPC12, RNF40, ASXL1, CCDC88C, CEP250, PYGO2, ZFTRAF1, TNPO2, OGFR, POLG, INTS1, FBXO46, EWSR1, HCFC1, ZNF696, DERL3, DHX16, CARD10, WASH2P, CRTC1, BRAT1, TONSL, MED16, ZC3H3, ZNF692
